Organism: Xenopus tropicalis
Source: Gene Ontology annotations
Aspect: molecular function
Evidence codes: IBA biological aspect of ancestor; IEA electronic annotation

Genes annotated directly (3):
- glb1 (galactosidase beta 1): enables, IEA; IBA
- glb1l (galactosidase beta 1 like): enables, IEA; IBA
- glb1l2 (galactosidase beta 1 like 2): enables, IEA; IBA

GO term: beta-galactosidase activity
Catalysis of the hydrolysis of terminal, non-reducing beta-D-galactose residues in beta-D-galactosides.
Identifier: GO:0004565
Parent terms: is a galactosidase activity
